# abnormal metallophilic macrophage morphology

Organism: Mus musculus
Source: Mouse Genome Informatics, Mammalian Phenotype annotations of single-gene genotypes

any structural anomaly of the macrophage cells that surround the white pulp of the spleen, adjacent to the marginal sinus

Genes whose perturbation gives this phenotype (7):
- Aire (autoimmune regulator): Aire<tm1Pltn>/Aire<tm1Pltn> PMID:16709926
- Bcl3 (B cell leukemia/lymphoma 3): Bcl3<tm1Sbn>/Bcl3<tm1Sbn> PMID:9133427
- Dock11 (dedicator of cytokinesis 11): Dock11<tm1.1Mmar>/Dock11<tm1.1Mmar> PMID:25729399
- Ighm (immunoglobulin heavy constant mu): Ighm<tm1Che>/Ighm<tm1Che> PMID:17899553; Ighm<tm1Cgn>/Ighm<tm1Cgn> PMID:15004164
- Nfkb2 (nuclear factor of kappa light polypeptide gene enhancer in B cells 2, p49/p100): Nfkb2<xdr>/Nfkb2<xdr> PMID:12391023; Nfkb2<tm1Sbn>/Nfkb2<tm1Sbn> PMID:9432973; Nfkb2<tm2Brv>/Nfkb2<tm2Brv> PMID:9432976
- Nkx2-3 (NK2 homeobox 3): Nkx2-3<tm1Hha>/Nkx2-3<tm1Hha> PMID:10790368; Nkx2-3<tm1Rph>/Nkx2-3<tm1Rph> PMID:10926756
- Tnf (tumor necrosis factor): Tnf<tm1Jods>/Tnf<tm1Jods> PMID:11672536; Tnf<tm2Jods>/Tnf<tm2Jods> PMID:11672536; Tnf<tm1Gkl>/Tnf<tm1Gkl> PMID:16751399

Identifier: MP:0008241
Synonyms: abnormal marginal metallophilic macrophage; abnormal MOMA-1 positive cells; abnormal splenic marginal metallophilic macrophages; abnormal splenic metallophilic macrophage morphology
Parent terms: is a abnormal spleen white pulp morphology; is a abnormal macrophage morphology
